Organism: Homo sapiens
Source: TFLink, small-scale evidence

Targets (3):
- FOS (Fos proto-oncogene, AP-1 transcription factor subunit): inferred by curator [TRRUST]; PMID 29087512, 17182846
- PELP1 (proline, glutamate and leucine rich protein 1): inferred by curator [TRRUST]; PMID 19605405, 29087512
- TNFSF11 (TNF superfamily member 11): inferred by curator [TRRUST]; PMID 17891780, 29087512

Transcription factor: DACH1 (dachshund family transcription factor 1)
